# utricular macular degeneration

Organism: Mus musculus (genes given as human orthologs)
Source: Harmonizome dataset MPO Gene-Phenotype Associations
Set type: phenotype
Association: gene-phenotype associations from phenotyping studies of knockout mice
Measurement: association by various assays depending on phenotype

degeneration or loss of the neuroepithelial sensory receptor in the inferolateral wall of the utricle (Mammalian Phenotype Ontology, MP_0004334)

Genes (7):
- KCNQ1 (potassium voltage-gated channel subfamily Q member 1)
- KCNJ10 (potassium inwardly rectifying channel subfamily J member 10)
- SRRM4 (serine/arginine repetitive matrix 4)
- MYO6 (myosin VI)
- LOC102723475 (potassium voltage-gated channel subfamily E regulatory subunit 1B)
- HMX3 (H6 family homeobox 3)
- SLC26A4 (solute carrier family 26 member 4)

Link: http://www.informatics.jax.org/searches/Phat.cgi?id=MP:0004334
